# phosphatidylinositol-4-phosphate phosphatase activity

Organism: Rattus norvegicus
Source: Gene Ontology annotations
Aspect: molecular function
Evidence codes: IBA biological aspect of ancestor; IDA direct assay; IEA electronic annotation; ISO sequence orthology; ISS sequence or structural similarity

Catalysis of the reaction: a 1,2-diacyl-sn-glycero-3-phospho-(1D-myo-inositol 4-phosphate) + H2O = a 1,2-diacyl-sn-glycero-3-phospho-(1D-myo-inositol) + phosphate.

Genes annotated directly (4):
- Synj1 (synaptojanin 1): enables, ISS (has input 1,2-dioctanoyl-sn-glycero-3-phospho-(1D-myo-inositol-4-phosphate)(3-)); ISS; ISS (has input 1-phosphatidyl-1D-myo-inositol 4-phosphate(3-)); IEA; 1 more
- Sacm1l (SAC1 like phosphatidylinositide phosphatase): enables, IDA PMID:10887188; IDA PMID:27044890; IBA; IEA; 1 more
- Synj2 (synaptojanin 2): enables, IDA PMID:11498538; IDA PMID:38442648; IEA
- Fig4 (FIG4 phosphoinositide 5-phosphatase): enables, IDA PMID:17909536

Identifier: GO:0043812
Synonyms: phosphatidylinositol 4-phosphate phosphatase activity
Parent terms: is a phosphatidylinositol phosphate 4-phosphatase activity; is a phosphatidylinositol monophosphate phosphatase activity
